Organism: Rattus norvegicus
Source: Rat Genome Database disease ontology annotations
Evidence codes: ISO sequence orthology

Genes annotated directly (2):
- Gli1 (GLI family zinc finger 1): ISO PMID:17259107
- Smo (smoothened, frizzled class receptor): ISO PMID:17259107

Disease: gastric papillary adenocarcinoma
A papillary adenocarcinoma that is located in the stomach.
Identifier: DOID:5593
Synonyms: papillary adenocarcinoma of stomach
Parent terms: is a papillary adenocarcinoma; is a gastric adenocarcinoma
